negative regulation of mitochondrial RNA catabolic process
Bos taurus, Gene Ontology annotations

Any process that stops, prevents, or reduces the frequency, rate or extent of the chemical reactions and pathways involving catabolism in the mitochondrion of RNA transcribed from the mitochondrial genome.

Identifier: GO:0000961
Parent terms: is a regulation of mitochondrial RNA catabolic process; is a negative regulation of RNA catabolic process
Regulates: negatively regulates mitochondrial RNA catabolic process
Child terms with annotated genes: negative regulation of mitochondrial mRNA catabolic process (1)
Aspect: biological process
Evidence codes: IEA electronic annotation

Genes annotated directly (1):
- LRPPRC (leucine rich pentatricopeptide repeat containing): involved in, IEA
